# Mixed oligoastrocytoma

Organism: Homo sapiens
Source: Enrichr library DisGeNET
Set type: genes associated with a disease
Resource: https://www.disgenet.org

Genes (32):
ACVR1, AR, BRAF, CAV1, DLL3, ESR1, ESR2, FGFR1, GFAP, HEY1, HEY2, HGF, HIF1A, HRAS, KIAA1549, KRAS, LATS1, LATS2, MBP, MET, MMP3, MMP9, NCOA3, NDRG1, NF1,
NOTCH1, NOTCH2, NTRK2, PTPN11, TP53, TRE-TTC3-1, TREH
